GO term: SUMO activating enzyme complex
Species: Xenopus tropicalis
Database: Gene Ontology annotations
Description: A conserved heterodimeric complex with SUMO activating enzyme activity.
Identifier: GO:0031510
Synonyms: SAE; SUMO E1 activator enzyme complex
Parent terms: is a nuclear protein-containing complex; is a catalytic complex
Aspect: cellular component
Evidence codes: IBA biological aspect of ancestor; ISS sequence or structural similarity

Genes annotated directly (2):
- sae1 (SUMO1 activating enzyme subunit 1): part of, ISS
- uba2 (ubiquitin like modifier activating enzyme 2): part of, ISS; IBA
